GO0005168 neurotrophin trka receptor binding
Homo sapiens, miEAA, miRWalk GO mature

microRNAs (32):
hsa-miR-196a-5p, hsa-miR-29b-3p, hsa-miR-92b-3p, hsa-miR-433-3p, hsa-miR-1303, hsa-miR-744-3p, hsa-miR-200b-3p, hsa-miR-21-5p, hsa-miR-16-5p, hsa-miR-221-3p, hsa-miR-186-5p, hsa-miR-200a-3p, hsa-miR-141-3p, hsa-miR-92a-3p, hsa-miR-548b-3p, hsa-miR-29c-3p, hsa-miR-30b-5p, hsa-miR-101-3p, hsa-miR-100-5p, hsa-miR-34a-5p, hsa-let-7a-5p, hsa-miR-93-5p, hsa-miR-7-5p, hsa-miR-204-5p, hsa-miR-29a-3p,
hsa-miR-124-3p, hsa-miR-376a-3p, hsa-miR-378a-3p, hsa-miR-200c-3p, hsa-miR-429, hsa-miR-96-5p, hsa-miR-1914-3p
